LOUCY
Homo sapiens, Harmonizome dataset COSMIC Cell Line Gene Mutation Profiles

disease: T lymphocyte; acute lympho- blastic leukemia; t(16;20) translocation (Cell Line Ontology, CLO_0007375)

Set type: cell line
Association: gene-cell line associations by mutation of gene in cell line
Measurement: gene mutation by data aggregation

Genes (282):
MAML2, SPDYA, DUOX1, DDR1, ACTG1, TUBB6, GYS1, RPH3A, ZNF69, CHRNA4, MATN2, HMMR, P3H1, MAN2B1, PCDHB16, RFC1, EPB41L3, APOL4, GBE1, DSCAML1, SCML4, SLC26A6, MGAM, MYOM1, PCSK9,
UTRN, ADAMTSL2, CACNB2, TOGARAM2, HOXA1, MIPOL1, KRT8P11, KCNV2, EIF2AK4, CAPS2, PIAS1, CR1, GARS1, CNTNAP3, PLEKHA4, CSMD1, GLG1, PDE4DIP, CSPG4, GUK1, NAALAD2, HCLS1, TAS2R46, PAX4, APPL2,
USP47, KIF14, KLHL10, IFT122, ZNF77, HMCN1, ZZEF1, MYH3, VAV3, FCRLA, LINC00336, EPB41L4A, PER3, NBEAL2, PRSS37, HDHD2, CD19, OTOG, RDH16, GRIK1, TTLL13, DPH1, ABCA6, FNTB, LEPR,
ANKRD30A, ATOSA, PRDM9, LYST, BCLAF1, DGKH, RPRD2, KLC3, MON1B, CHAC2, LYN, SEC16A, ANKRD13C-DT, TNRC6B, ALS2CL, POC1B, SPTB, DIAPH1, AHRR, OR4D1, LTBP3, STX16, ULK3, CRHR1, STRBP,
DDX11, BRD4, DAB1, BIRC2, ZCCHC17, MYCN, ANKRD24, ACE2, MTG2, ZNF197, TMCO6, INF2, UNC45B, CNGB3, ADARB2, APBB3, RCC2, CEP170B, VWA5B2, TTC27, ITIH1, FAM20B, CAMKV, GPR137B, IGSF3,
PPARGC1A, ACO1, POP4, SPN, ELFN2, NPHP4, RAB15, EPS15L1, GPATCH1, PCDHB10, DNAH5, EXOSC7, CCSER2, KRT84, MYORG, FANCI, PAPPA, OR52A5, CHSY1, KIF19, CSH2, MAP3K4, ANKRD18B, PARP10, BAHCC1,
DPYSL3, MED15, CC2D1B, MUTYH, ZNF646, FGA, XIRP2, C2CD3, ACTN2, WWOX, DNAH11, RHBDL3, MLLT6, ANKRD36C, DISC1, TTN, NCR3LG1, SERPIND1, GJD2, WFDC6, HS3ST5, HERC1, KMT2C, RNF133, PCDHGA12,
ISLR2, LILRA2, ICE1, AJUBA, CCDC33, HGFAC, MTUS2, C7, FAT3, ELAPOR1, OR2C3, CSMD3, ZNF135, CDKN1B, GALNT5, FREM1, ASAH2, BCAR3, EVA1B, TGM7, CARMIL1, PTX3, ZNF682, MAP3K10, LARS2,
KRABD5, FLNC, ATG4C, NELL1, MET, HMGXB3, DCAF1, OR5AP2, POLRMT, SCAND3, TOR3A, CNTRL, PSIP1, YBX1, PRIM1, CHRD, ROPN1B, FOXRED2, IKBKG, TPBG, PSG9, RETSAT, CTNND2, PLAAT4, CEACAM8,
KRTAP12-2, LGSN, MIGA2, MTMR10, SV2C, RAB11FIP4, TMEM94, ARAP3, HSPA6, HELZ, CATSPER4, FBLN2, IRF9, MARS1, FAT4, ARHGEF5, KDM5C, RHPN1, NADSYN1, SLC4A9, KIR2DL1, KIF20A, CLIC4, H3C8, MCM7,
RNF43, ESF1, HSF2, KIR2DL3, EPPIN, GLB1L3, EPHA7, MIER3, NBPF20, CNOT3, NRG3, ANK3, ZNF283, MRAP, GLB1L2, PHRF1, PTTG2, KIAA1671, SEC31A, TSPYL5, KIAA1217, TNFSF9, FRMPD3, TBC1D2B, MIA3,
CCR5, RBM34, RTN4IP1, KRTAP10-2, TP53, DNM2, RBM22
